Organism: Homo sapiens
Source: Harmonizome dataset HMDB Metabolites of Enzymes
Set type: metabolite
Association: protein-metabolite associations by manual literature curation
Measurement: association by literature curation

Genes (34):
- P4HB (prolyl 4-hydroxylase subunit beta)
- SLC27A1 (solute carrier family 27 member 1)
- CPT2 (carnitine palmitoyltransferase 2)
- LIPG (lipase G, endothelial type)
- PNPLA4 (patatin like domain 4, phospholipase and triacylglycerol lipase)
- PNLIPRP1 (pancreatic lipase related protein 1)
- LIPA (lipase A, lysosomal acid type)
- MOGAT2 (monoacylglycerol O-acyltransferase 2)
- CPT1B (carnitine palmitoyltransferase 1B)
- DGAT2 (diacylglycerol O-acyltransferase 2)
- LIPE (lipase E, hormone sensitive type)
- APOB (apolipoprotein B)
- CES1 (carboxylesterase 1)
- APOA4 (apolipoprotein A4)
- APOC3 (apolipoprotein C3)
- LIPF (lipase F, gastric type)
- PNLIP (pancreatic lipase)
- APOA5 (apolipoprotein A5)
- CPT1A (carnitine palmitoyltransferase 1A)
- MOGAT1 (monoacylglycerol O-acyltransferase 1)
- PNLIPRP2 (pancreatic lipase related protein 2 (gene/pseudogene))
- MGLL (monoglyceride lipase)
- CETP (cholesteryl ester transfer protein)
- DGAT1 (diacylglycerol O-acyltransferase 1)
- APOA1 (apolipoprotein A1)
- CEL (carboxyl ester lipase)
- LPL (lipoprotein lipase)
- APOE (apolipoprotein E)
- LIPC (lipase C, hepatic type)
- CD36 (CD36 molecule (CD36 blood group))
- MTTP (microsomal triglyceride transfer protein)
- MOGAT3 (monoacylglycerol O-acyltransferase 3)
- PLB1 (phospholipase B1)
- PNPLA3 (patatin like domain 3, 1-acylglycerol-3-phosphate O-acyltransferase)

Set: TG(18:2(9Z,12Z)/22:0/20:4(8Z,11Z,14Z,17Z))
Link: http://www.hmdb.ca/metabolites/HMDB52481
